# intestinal disease

Organism: Drosophila melanogaster
Source: Alliance of Genome Resources disease annotations
Further genes annotated only to more specific terms: 690
Evidence codes: IEA electronic annotation

A gastrointestinal system disease that is located in the intestine.

Associated genes (19):
- Pu (Punch): marker via orthology, IEA based on Gch1 (Rno)
- MED24 (Mediator complex subunit 24): implicated via orthology, IEA based on med24 (Dre)
- cd (cardinal): marker via orthology, IEA based on Mpo (Rno)
- Sb (Stubble): marker via orthology, IEA based on Klkb1 (Rno)
- Drice (Death related ICE-like caspase): marker via orthology, IEA based on Casp3 (Rno)
- Decay (Death executioner caspase related to Apopain/Yama): marker via orthology, IEA based on Casp3 (Rno)
- CG7497 (uncharacterized protein): implicated via orthology, IEA based on Ptger3 (Rno), Ptger4 (Rno)
- tkv (thickveins): implicated via orthology, IEA based on BMPR1A (Hsa)
- mys (myospheroid): implicated via orthology, IEA based on ITGB2 (Hsa)
- cysu (Curly Su): marker via orthology, IEA based on Mpo (Rno)
- arg (arginase): marker via orthology, IEA based on Arg1 (Rno)
- Dcp-1 (Death caspase-1): marker via orthology, IEA based on Casp3 (Rno)
- Nos (Nitric oxide synthase): implicated via orthology, IEA based on Nos3 (Rno)
- Pxd (Peroxidase): marker via orthology, IEA based on Mpo (Rno)
- Apc2 (Adenomatous polyposis coli 2): implicated via orthology, IEA based on Apc (Rno)
- Sod2 (Superoxide dismutase 2 (Mn)): implicated via orthology, IEA based on Sod2 (Rno)
- Hml (Hemolectin): implicated via orthology, IEA based on Muc2 (Rno)
- CG11655 (uncharacterized protein): implicated via orthology, IEA based on SLC10A2 (Hsa)
- Apc (APC-like): implicated via orthology, IEA based on Apc (Rno)

Identifier: DOID:5295
Synonyms: intestinal diseases
Parent terms: is a gastrointestinal system disease
Child terms with annotated genes: inflammatory bowel disease (176); intestinal schistosomiasis (1); sitosterolemia (2); enterokinase deficiency (3); intestinal atresia (12); short bowel syndrome (1); protein-losing enteropathy (2); rectal disease (446); cecal disease (3); Peutz-Jeghers syndrome (1); duodenum disease (59); colonic disease (480); Cronkhite-Canada syndrome (16); diverticulitis (1); intestinal obstruction (90); Ileal Diseases (20); Intestinal Neoplasms (397); Enterocolitis (13); Malabsorption Syndromes (40); Enteritis (20); bowel dysfunction (2)
